Organism: Homo sapiens
Source: Harmonizome dataset Pathway Commons Protein-Protein Interactions
Set type: interacting protein
Association: protein-protein associations from low-throughput or high-throughput protein-protein interaction data
Measurement: association by data aggregation

Genes (91):
A1BG, A2M, AHSG, ALB, APOA1, APOA2, APOA4, APOC1, APOC2, APOC3, APOE, APOM, C1QA, C1R, C1S, C3, C4A, C4BPA, C4BPB, C6, CACNA1C, CACNA1D, CACNA2D2, CACNB2, CACNB3,
CALU, CD5L, CFH, CLU, COL4A1, COL6A6, COPS5, CP, CRP, DNA2, DUOX1, EPYC, F2, FCGR1A, FCGR2B, FCGR3A, FCGR3B, FGA, FGB, FGG, FN1, GC, GCC2, GK, GNAI1,
GNAI2, GOT2, GRB2, HES1, HNF1A, HNF4A, HP, HPR, HRG, IGFALS, IGHG2, IGLC2, IGLL5, ITIH2, ITIH4, KIRREL1, KLC1, KNG1, LAMA1, LUM, ONECUT1, OPTN, ORM2, PLG, PON1,
PON3, SAA2, SAA4, SLC24A1, SLC24A2, SLC24A3, SLC24A4, SLC24A5, SLC8A1, SLC8A2, SLC8A3, SPTLC2, TG, TTR, UBE2L3, VTN

Set: APCS
amyloid P component, serum. The protein encoded by this gene is a glycoprotein, belonging to the pentraxin family of proteins, which has a characteristic pentameric organization. These family members have considerable sequence homology which is thought to be the result of gene duplication. The binding of the encoded protein to proteins in the pathological amyloid cross-beta fold suggests its possible role as a chaperone. This protein is also thought to control the degradation of chromatin. It has been demonstrated that this protein binds to apoptotic cells at an early stage, which raises the possibility that it is involved in dealing with apoptotic cells in vivo. [provided by RefSeq, Sep 2008] (NCBI Entrez Gene Database, 325)
Link: http://www.ncbi.nlm.nih.gov/gene/325
